# PD228598

Organism: Homo sapiens
Source: Probes & Drugs

Targets (16):
- POLB (DNA polymerase beta): biochemical pActivity 4.3
- FBXO3 (F-box protein 3): biochemical pActivity 4.7
- BLM (BLM RecQ like helicase): biochemical pActivity 4.6
- RORC (RAR related orphan receptor C): biochemical pActivity 4.85
- GFER (growth factor, augmenter of liver regeneration): biochemical pActivity 5.77
- MEN1 (menin 1): biochemical pActivity 4.9
- MAPT (microtubule associated protein tau): biochemical pActivity 4.6
- KDM4E (lysine demethylase 4E): biochemical pActivity 4.75
- ALDH1A1 (aldehyde dehydrogenase 1 family member A1): biochemical pActivity 5.05
- FFP: biochemical pActivity 4.7
- KMT2A (lysine methyltransferase 2A): biochemical pActivity 4.9
- RAB9A (RAB9A, member RAS oncogene family): biochemical pActivity 5.2
- TDP1 (tyrosyl-DNA phosphodiesterase 1): biochemical pActivity 5.45
- TGR: biochemical pActivity 4.3
- PHKA2 (phosphorylase kinase regulatory subunit alpha 2): biochemical pActivity 4.55
- HPGD (15-hydroxyprostaglandin dehydrogenase): biochemical pActivity 4.9
